# Plasmacytoid dendritic cell precursor, Bone marrow

Organism: Mus musculus
Source: CellMarker 2.0
Tissue: Bone marrow
Condition: normal

Marker genes (7):
- Cd2 (CD2 antigen): experiment (PMID 31213723)
- Cd69 (CD69 antigen): experiment (PMID 31213723)
- Cd81 (CD81 antigen): experiment (PMID 31213723)
- Flt3 (FMS-like tyrosine kinase 3): experiment (PMID 31213723)
- IL-7Rα: experiment (PMID 31213723)
- Il7r (interleukin 7 receptor): experiment (PMID 31213723)
- Ly6d (lymphocyte antigen 6 family member D): experiment (PMID 31213723)

Papers: Plasmacytoid dendritic cells develop from Ly6D + lymphoid progenitors distinct from the myeloid lineage. Nature immunology 2019 (PMID 31213723)
